Developmental Coordination Disorder
Homo sapiens, DisGeNET, all sources

UMLS: C0011757
Class: Mental or Behavioral Dysfunction

Score 0.3 or more (8):
- FGFR2 (fibroblast growth factor receptor 2)
- OGG1 (8-oxoguanine DNA glycosylase)
- PTEN (phosphatase and tensin homolog)
- AKAP5 (A-kinase anchoring protein 5)
- DISC1 (DISC1 scaffold protein)
- SHANK1 (SH3 and multiple ankyrin repeat domains 1)
- CLN6 (CLN6 transmembrane ER protein)
- CAMKMT (calmodulin-lysine N-methyltransferase)

Score below 0.1, mostly text-mined (15):
- ABCB10P1 (ABCB10 pseudogene 1)
- DCD (dermcidin)
- ARSD (arylsulfatase D)
- ABCA2 (ATP binding cassette subfamily A member 2)
- DNMT3B (DNA methyltransferase 3 beta)
- RNH1 (ribonuclease/angiogenin inhibitor 1)
- TGFBI (transforming growth factor beta induced)
- TGFBR2 (transforming growth factor beta receptor 2)
- ZFYVE9 (zinc finger FYVE-type containing 9)
- RBM12 (RNA binding motif protein 12)
- CSAD (cysteine sulfinic acid decarboxylase)
- SMG8 (SMG8 nonsense mediated mRNA decay factor)
- SAR1A (secretion associated Ras related GTPase 1A)
- COA7 (cytochrome c oxidase assembly factor 7)
- OSR1 (odd-skipped related transcription factor 1)
